Gene set: PMC8390401-12094 2021 2621 MOESM2 ESM.xls-S4-Supplemental Table S4 Differentially Expressed Genes Between Cases With G-CSF-induced pY-STAT3 DMFI 1 5 STAT3 Low V DMFI 1 5 STAT3 High STAT3
Species: Homo sapiens
Database: Enrichr library Rummagene transcription factors
Study: PMC8390401
Set type: gene sets mined from supplementary tables of open-access papers
Resource: https://rummagene.com/

Genes (269):
ABCB11, ADAM23, ADARB2, ADRA2C, AKR1C1, AKR1C2, AKR1C3, AKR1C4, AMMECR1, AMPH, ANKRD37, AQP9, ARL6IP5, ASB2, ATP6V1F, B3GALT1, B4GALNT4, BASP1, BATF, BCL11B, BHLHE22, BLOC1S1, BNIP3, C2CD4A, C2CD4B,
C4BPA, CAMK1, CAMK2D, CAMSAP3, CAVIN3, CBX2, CCL20, CCL22, CCR7, CD34, CD70, CD80, CDC42BPA, CDC42EP5, CDO1, CENPW, CFAP210, CHCHD10, CIAO3, CLCN4, CLDND2, CLEC4G, CNIH4, CNTNAP3, CNTNAP3B,
CNTNAP3C, COX17, COX4I1, COX6B1, COX8A, CPD, CSF2, CSF3, CSTB, CTSL, CTSV, CXCL1, CXCL2, CXCL3, CYB5R2, DDIT4, DEPTOR, DKK1, DNAAF1, DTNA, EDN1, EFNA5, EGFL7, EHD1, ELOB,
ENTREP2, EPHB6, EPSTI1, ESRRG, F3, FAM107B, FAM219B, FEZ1, FLT1, FREM1, FTO, FXYD2, GCHFR, GFPT2, GNG7, GPA33, GPC4, GPR18, GSTP1, HAMP, HEPACAM2, HILPDA, HIPK2, HMGA2, HNF4A,
HOOK1, HPD, HPSE2, HRC, IFI27, IFI27L1, IFI27L2, IFNGR2, IFNLR1, IGLL1, IGLL5, IGSF1, IL12B, IL1RN, IL21R, IL23A, IL31RA, IL4I1, IL6, INAVA, INSIG1, IRAK2, ITGB4, JUP, KBTBD8,
KCNK1, KCNN2, KCNT2, KLK1, KLRC2, KLRC4, KRT23, LCA5, LGALS1, LIN28B, LIN7A, LPL, LRP2, LVRN, LY6K, LYPD3, MAP1LC3A, MARCHF9, MPIG6B, MRPL14, MSX1, MSX2, MT1X, MT2A, MYH10,
MYO16, MYOZ3, NAV3, NDUFA13, NDUFA3, NDUFA6, NEK10, NINJ1, NIPBL, NKAIN2, NPAS3, NPAT, NUP62CL, OLFM3, ORM1, ORM2, OSBPL6, OTUB2, PAPPA, PDE10A, PDLIM5, PHPT1, PI15, PKNOX2, PLAG1,
PLAUR, PLOD2, PNLDC1, PNMA5, PPFIBP2, PPP1R17, PPP1R27, PRDM10, PRKAR2B, PRL, PRR15, PRR16, PRR32, PRX, PTCD1, PTGER3, PTGES, RASIP1, RD3, RELN, RGS6, RHAG, RNF182, ROBO4, ROMO1,
RUBCNL, RUNX3, S100A6, SASH1, SATB2, SBSPON, SDF2L1, SEMA3C, SERF2, SERPINB10, SERPINB2, SGPP2, SGTB, SLAMF7, SLC12A8, SLC13A3, SLC25A29, SLC35A2, SLC36A4, SLC38A4, SLC9A2, SMAD3, SMCO4, SMIM24, SOX5,
SPTA1, ST6GALNAC1, ST6GALNAC5, STARD10, STC1, STXBP2, STYXL2, SYNGR4, TCF23, TCP11L1, TEK, TET2, TEX15, TFPI2, TKTL1, TMEM258, TMTC1, TNFAIP6, TNFRSF19, TNFRSF9, TNFSF15, TOX2, TP53INP2, TP63, TPO,
TPSAB1, TPSB2, TRAF1, TRHDE, TRIP10, TRPC6, TRPM8, TSLP, TSPAN12, UGT8, UPK3A, USP44, VAT1L, VIT, VPS37C, WIPF3, XIRP2, YJEFN3, ZC3H12D
